Organism: Homo sapiens
Source: Harmonizome dataset DisGeNET Gene-Phenotype Associations
Set type: phenotype
Association: gene-phenotype associations curated from genetic association studies
Measurement: genetic association by data aggregation from genome-wide association and other genetic association studies

Genes (17):
SIK1, NHS, STXBP1, TRIM8, PNKP, RPS6KA3, NPR2, SCN2A, CASK, SLC25A22, PIGP, KCNA1, ARX, CDKL5, PIGQ, NEUROD2, GNAO1

Gene set: Broad Finger
Increased width of a non-thumb digit of the hand. (Human Phenotype Ontology, HP_0001500)
Link: https://www.disgenet.org/browser/0/1/0/C1844906
